# Cdk7 (cyclin dependent kinase 7) (part 2 of 2)

Organism: Mus musculus
Source: TFLink, small- and large-scale evidence

Targets, continued:
Mrps18a, Mrps18b, Mrps2, Mrps21, Mrps22, Mrps23, Mrps24, Mrps25, Mrps26, Mrps27, Mrps30, Mrps31, Mrps33, Mrps34, Mrps35, Mrps5, Mrps6, Mrps7, Mrps9, Mrrf, Mrs2, Mrtfa, Mrtfb, Ms4a5, Msantd2,
Msantd3, Msc, Msh2, Msh3, Msh6, Msi1, Msl1, Msl2, Msrb2, Mss51, Mst1r, Msto1, Mt2, Mta1, Mta2, Mta3, Mtap, Mtarc2, Mtch1, Mtch2, Mtcl1, Mtcp1, Mtdh, Mterf4, Mtf1,
Mtf2, Mtfmt, Mtfr1, Mtfr2, Mtg1, Mthfd2, Mthfd2l, Mthfsd, Mtln, Mtmr10, Mtmr12, Mtmr14, Mtmr2, Mtmr4, Mtmr6, Mtmr7, Mtmr9, Mtnd2, Mtnd6, Mtnr1a, Mto1, Mtpap, Mtpn, Mtr, Mtres1,
Mtrr, Mtss1, Mtss2, Mturn, Mtus1, Mtus2, Mtx1, Mul1, Mus81, Mutyh, Mvd, Mxd4, Mxi1, Mxra7, Myadm, Mybbp1a, Mybl2, Mycbp, Mycbp2, Mycn, Myd88, Mydgf, Myef2, Myg1, Myh10,
Myh9, Myl12b, Myl4, Myl6, Myl6b, Mylip, Mylk, Mynn, Myo10, Myo18a, Myo1b, Myo1e, Myo1h, Myo5a, Myo5c, Myo6, Myo9b, Mypop, Myrf, Mysm1, N4bp1, N4bp2, Naa10, Naa11, Naa16,
Naa20, Naa25, Naa30, Naa50, Naa60, Nab2, Nabp2, Naca, Nacc1, Nacc2, Nadk, Nadk2, Nadsyn1, Nae1, Naf1, Nagk, Naglu, Nanog, Nanp, Nans, Nap1l1, Napb, Napepld, Naprt, Narf,
Nars1, Nasp, Nat9, Natd1, Nav2, Naxd, Naxe, Nbeal1, Nbeal2, Nbr1, Ncam1, Ncapd2, Ncapg2, Ncaph, Ncbp2, Ncbp2as2, Ncbp3, Nceh1, Nck2, Nckap5l, Nckipsd, Ncln, Ncoa1, Ncoa4, Ncoa6,
Ncoa7, Ncor2, Ncstn, Nde1, Ndel1, Ndfip1, Ndfip2, Ndor1, Ndrg2, Ndrg3, Ndrg4, Ndufa10, Ndufa11, Ndufa12, Ndufa13, Ndufa2, Ndufa3, Ndufa7, Ndufab1, Ndufaf1, Ndufaf2, Ndufaf3, Ndufaf4, Ndufaf5, Ndufaf6,
Ndufaf7, Ndufaf8, Ndufb11b, Ndufb4, Ndufb5, Ndufb6, Ndufb7, Ndufb8, Ndufb9, Ndufc1, Ndufc2, Ndufs1, Ndufs3, Ndufs6, Ndufs8, Ndufv1, Necab3, Necap1, Necap2, Nedd1, Nedd4, Nedd8, Nefl, Neil1, Neil2,
Nek1, Nek2, Nek3, Nek4, Nek6, Nek8, Nelfa, Nelfb, Nelfcd, Nemf, Nemp1, Net1, Neu1, Neu3, Neurl4, Neurod1, Nf1, Nfasc, Nfat5, Nfe2l2, Nfia, Nfib, Nfil3, Nfix, Nfkb2,
Nfkbil1, Nfrkb, Nfs1, Nfu1, Nfyb, Nfyc, Ngdn, Ngf, Ngly1, Ngrn, Nherf1, Nhlrc1, Nhp2, Niban1, Niban2, Niban3, Nifk, Ninj1, Ninj2, Ninl, Nip7, Nipa2, Nipsnap1, Nipsnap2, Nipsnap3a,
Nipsnap3b, Nisch, Nit1, Nit2, Nkain1, Nkap, Nkapl, Nkd1, Nkd2, Nkiras1, Nkiras2, Nkrf, Nlgn2, Nlk, Nlrc5, Nlrx1, Nmb, Nmbr, Nme1, Nme2, Nme4, Nme5, Nme6, Nmnat2, Nmral1,
Nmt2, Noazfp, Nob1, Noc4l, Noct, Nol10, Nol4, Nol4l, Nol9, Nolc1, Nom1, Nomo1, Nono, Nop10, Nop14, Nop16, Nop2, Nop53, Nop56, Nop58, Nop9, Nopchap1, Nosip, Notch3, Nova1,
Npat, Npc1, Npepps, Nphp4, Npl, Nploc4, Npm1, Npm3, Nprl3, Nptn, Nptx2, Nqo1, Nr1d1, Nr1h3, Nr2f6, Nr4a1, Nradd, Nrarp, Nras, Nrbp1, Nrdc, Nrep, Nrf1, Nrg4, Nrn1l,
Nrsn1, Nrtn, Nrxn1, Nrxn2, Nsa2, Nsd2, Nsd3, Nsdhl, Nsf, Nsfl1c, Nsl1, Nsmce1, Nsmce2, Nsmce3, Nsmce4a, Nsrp1, Nsun2, Nsun3, Nsun5, Nsun6, Nsun7, Nt5c, Nt5c1a, Nt5c3, Nt5c3b,
Nt5dc1, Nt5dc3, Ntan1, Ntaq1, Nthl1, Ntmt1, Ntn3, Ntpcr, Nubp1, Nucb1, Nucb2, Nucks1, Nucleolin, Nudc, Nudcd2, Nudcd3, Nudt1, Nudt13, Nudt16, Nudt16l1, Nudt17, Nudt18, Nudt21, Nudt4, Nudt5,
Nuf2, Numb, Nup107, Nup133, Nup153, Nup188, Nup210, Nup214, Nup35, Nup37, Nup50, Nup54, Nup62cl, Nup88, Nup93, Nupr1, Nusap1, Nutf2, Nvl, Nxf1, Nxph4, Nxt1, Nyap1, Nynrin, Oaf,
Oas1b, Oas1c, Oas2, Oat, Oaz1, Oaz2, Ocel1, Ocln, Ocrl, Odad1, Odad3, Odad4, Odc1, Odf2, Odr4, Ofd1, Ogdhl, Ogfod1, Ogt, Oip5, Ola1, Olig2, Oma1, Onecut1, Oplah,
Optn, Or5p79, Orai1, Orai3, Orc1, Orc3, Orc5, Orc6, Ormdl1, Ormdl3, Os9, Osbp, Osbpl10, Osbpl1a, Osbpl9, Oscp1, Oser1, Osgepl1, Osgin2, Ost4, Ostc, Ostm1, Otp, Otub1, Otud1,
Otud3, Otud4, Otud6b, Otud7b, Otulin, Otulinl, Ovca2, Ovol2, Oxld1, Oxnad1, Oxr1, Oxsm, P2rx5, P3h1, P4ha2, P4hb, Pa2g4, Pabir1, Pabpc1, Pabpc1l, Pabpc4, Pacs2, Pacsin2, Padi2, Padi4,
Paf1, Pafah1b2, Pafah2, Pagr1a, Pagr1b, Paics, Paip2, Paip2b, Pak1, Pak2, Pak4, Pak6, Pakap, Palb2, Pald1, Palld, Palm3, Pals1, Pals2, Pam16, Pan2, Pan3, Pank1, Pank2, Pank4,
Panx1, Papola, Papolg, Papss1, Paqr3, Paqr4, Paqr8, Pard3, Pard6a, Pard6b, Parg, Park7, Parl, Parm1, Parn, Parp2, Parp6, Parpbp, Parvb, Pask, Patj, Patz1, Pawr, Paxip1, Paxx,
Pbdc1, Pbld1, Pbld2, Pbrm1, Pbx2, Pbx3, Pbx4, Pbxip1, Pcbp1, Pcbp2, Pcca, Pccb, Pcdh10, Pcdh17, Pcdha11, Pcdhb16, Pcdhb18, Pcdhga2, Pcdhga5, Pcdhga7, Pcdhga8, Pcdhga9, Pcdhgb1, Pcdhgb2, Pcdhgb4,
Pcdhgc5, Pced1a, Pcf11, Pcgf3, Pcgf5, Pcid2, Pcif1, Pck2, Pclaf, Pcmt1, Pcmtd1, Pcmtd2, Pcna, Pcnt, Pcnx1, Pcnx3, Pcnx4, Pcyox1, Pcyt1a, Pcyt2, Pdap1, Pdcd10, Pdcd11, Pdcd2, Pdcd2l,
Pdcd4, Pdcd5, Pdcd6ip, Pdcd7, Pde4d, Pdgfb, Pdha1, Pdhb, Pdia3, Pdia4, Pdia5, Pdia6, Pdik1l, Pdlim1, Pdlim3, Pdlim5, Pdp1, Pdp2, Pdpk1, Pdrg1, Pds5a, Pds5b, Pdss1, Pdss2, Pdxdc1,
Pdxk, Pdxp, Pdzd11, Pdzd2, Pdzd7, Pdzd8, Pea15a, Peak1, Pebp1, Pecr, Peds1, Peli1, Peli3, Pelp1, Pemt, Per1, Pex1, Pex10, Pex11a, Pex11b, Pex12, Pex14, Pex19, Pex26, Pex3,
Pex5, Pex6, Pex7, Pfas, Pfdn2, Pfdn4, Pfdn5, Pfdn6, Pfkfb1, Pfkfb2, Pfkfb4, Pfkm, Pfkp, Pfn1, Pfn4, Pgam1, Pgam5, Pgap2, Pgbd1, Pgbd5, Pgd, Pggt1b, Pgk1, Pgm2, Pgm3,
Pgrmc1, Pgrmc2, Pgs1, Phactr2, Phactr4, Phax, Phb2, Phc2, Phc3, Pheta1, Pheta2, Phf1, Phf12, Phf13, Phf14, Phf20l1, Phf21b, Phf23, Phf5a, Phf6, Phf7, Phf8, Phgdh, Phkb, Phkg1,
Phlda3, Phlpp1, Phlpp2, Phospho1, Phospho2, Phrf1, Phtf1, Phtf2, Phyh, Pi4k2b, Pi4ka, Pias1, Pias2, Pias4, Pick1, Pid1, Pierce2, Piezo1, Pif1, Piga, Pigc, Pigf, Pigg, Pigk, Pigl,
Pigm, Pign, Pigo, Pigp, Pigq, Pigs, Pigt, Pigu, Pigv, Pigyl, Pih1d1, Pik3c2a, Pik3ca, Pik3cb, Pik3cd, Pik3ip1, Pik3r2, Pik3r5, Pim2, Pim3, Pimreg, Pink1, Pip4k2a, Pip4k2b, Pip4k2c,
Pip4p2, Pip5k1a, Pip5k1c, Pip5kl1, Pisd, Pithd1, Pitpna, Pitpnb, Pitpnc1, Pitpnm1, Pitpnm2, Pitpnm3, Pitrm1, Pja1, Pjvk, Pkig, Pklr, Pkmyt1, Pkn1, Pknox1, Pkp2, Pkp4, Pla2g15, Pla2g2c, Pla2g2f,
Pla2g6, Plaa, Plaat3, Plag1, Plagl2, Plbd2, Plcb3, Plcb4, Plcg1, Plcg2, Plch1, Plch2, Plcxd2, Pld2, Pld3, Plec, Plekha4, Plekha7, Plekha8, Plekhb2, Plekhf1, Plekhg2, Plekhg5, Plekhh1, Plekhh2,
Plekhh3, Plekhj1, Plekhm1, Plekhm2, Plekhm3, Plekho2, Plgrkt, Plin3, Plk1, Plk3, Plk4, Plk5, Plod3, Plp2, Plpbp, Plpp1, Plpp5, Plpp6, Plscr3, Pltp, Plxna1, Plxna2, Plxnb2, Pmaip1, Pmel,
Pmf1, Pmis2, Pml, Pmm1, Pmm2, Pmpca, Pms1, Pms2, Pmvk, Pnkd, Pnkp, Pnn, Pnp, Pnpla3, Pnpla7, Pnpla8, Pnrc1, Pnrc2, Poc1b, Poc5, Pofut1, Pofut2, Poglut1, Poglut2, Pogz,
Pola1, Pola2, Pold1, Pold2, Pold3, Poldip2, Poldip3, Pole2, Pole3, Pole4, Polg, Polg2, Poli, Polk, Poll, Polm, Poln, Polq, Polr1a, Polr1c, Polr1e, Polr1f, Polr1h, Polr1has, Polr2d,
Polr2e, Polr2f, Polr2g, Polr2i, Polr2j, Polr2k, Polr2l, Polr2m, Polr3a, Polr3d, Polr3g, Polr3gl, Polr3h, Polr3k, Polrmt, Pomgnt1, Pomgnt2, Pomp, Pon2, Pop1, Pop4, Pop5, Por, Porcn, Pot1a,
Pot1b, Pou1f1, Pou2f2, Pou4f1, Ppan, Ppargc1b, Ppat, Ppcs, Ppfia1, Ppfibp1, Pphln1, Ppia, Ppib, Ppid, Ppie, Ppif, Ppig, Ppih, Ppil1, Ppil2, Ppil6, Ppip5k1, Ppm1d, Ppm1f, Ppm1g,
Ppm1h, Ppm1j, Ppm1k, Ppox, Ppp1ca, Ppp1cb, Ppp1cc, Ppp1r10, Ppp1r12a, Ppp1r12b, Ppp1r12c, Ppp1r13b, Ppp1r13l, Ppp1r14b, Ppp1r15a, Ppp1r15b, Ppp1r2, Ppp1r21, Ppp1r35, Ppp1r36, Ppp1r36dn, Ppp1r3f, Ppp1r42, Ppp1r7, Ppp1r8,
Ppp2ca, Ppp2cb, Ppp2r1a, Ppp2r1b, Ppp2r2a, Ppp2r3a, Ppp2r3d, Ppp2r5a, Ppp2r5d, Ppp2r5e, Ppp3ca, Ppp3cb, Ppp3cc, Ppp3r1, Ppp4r1, Ppp4r2, Ppp4r3b, Ppp5c, Ppp6c, Pprc1, Ppt1, Ppwd1, Pradc1, Pramel1, Pramel12,
Pramel13, Prc1, Prcc, Prcp, Prdm10, Prdm11, Prdm12, Prdm16, Prdm2, Prdm4, Prdm5, Prdx1, Prdx2, Prdx3, Prdx6, Preb, Prelid1, Prelid2, Prelid3b, Prex1, Prickle1, Prickle2, Prickle4, Prim1, Prim2,
Primpol, Prkab1, Prkab2, Prkaca, Prkag1, Prkag2, Prkar1a, Prkar1b, Prkar2a, Prkar2b, Prkca, Prkcsh, Prkcz, Prkdc, Prkra, Prkrip1, Prl3c1, Prm2, Prmt2, Prmt5, Prmt6, Prmt7, Prmt9, Prn, Prnd,
Prnp, Prodh2, Prorsd1, Proser3, Prpf18, Prpf19, Prpf31, Prpf38a, Prpf38b, Prpf39, Prpf4, Prpf40a, Prpf40b, Prpf4b, Prpf6, Prpf8, Prps1, Prps1l3, Prps2, Prpsap1, Prpsap2, Prr11, Prr13, Prr14, Prr14l,
Prr23a1, Prr23a2, Prr23a3, Prr3, Prr5, Prr7, Prrc2a, Prrc2b, Prrc2c, Prrg1, Prrg2, Prrg4, Prrt3, Prss27, Prss32, Prss36, Prss48, Prxl2a, Psap, Psat1, Psd, Psen1, Psenen, Pskh1, Psma1,
Psma2, Psma3, Psma4, Psma5, Psma6, Psma8, Psmb1, Psmb2, Psmb4, Psmb5, Psmb6, Psmb7, Psmc2, Psmc3, Psmc4, Psmc6, Psmd11, Psmd12, Psmd13, Psmd2, Psmd3, Psmd4, Psmd5, Psmd6, Psmd7,
Psmd8, Psmd9, Psme1, Psme2, Psme3, Psme4, Psmf1, Psmg1, Psmg2, Psmg3, Psmg4, Pspc1, Psph, Psrc1, Pstk, Ptcd1, Ptcd2, Ptcd3, Ptch1, Ptdss2, Pten, Ptges2, Ptges3, Ptges3l, Ptgfrn,
Ptgr3, Ptk7, Ptms, Ptov1, Ptp4a1, Ptp4a2, Ptpa, Ptpdc1, Ptpn1, Ptpn12, Ptpn14, Ptpn23, Ptpn3, Ptpn4, Ptpn6, Ptpra, Ptprf, Ptprg, Ptprk, Ptprn, Ptprn2, Ptprs, Ptpru, Ptrh2, Pts,
Pttg1, Pttg1ip, Puf60, Pum2, Pum3, Purg, Pus1, Pus3, Pus7l, Pusl1, Pwp1, Pwp2, Pwwp3a, Pxdc1, Pxk, Pxn, Pxylp1, Pycr1, Pycr2, Pycr3, Pygb, Pygo2, Pym1, Pyroxd1, Pyurf,
Qars1, Qdpr, Qki, Qpctl, Qrich1, Qser1, Qsox1, Qtgal, Qtrt1, Qtrt2, R3hcc1, R3hcc1l, R3hdm1, R3hdm4, Rab11fip1, Rab11fip2, Rab11fip3, Rab11fip4, Rab12, Rab13, Rab14, Rab1a, Rab1b, Rab21, Rab22a,
Rab23, Rab24, Rab26, Rab27a, Rab29, Rab2a, Rab2b, Rab33b, Rab35, Rab36, Rab3c, Rab3d, Rab3gap1, Rab3il1, Rab3ip, Rab40c, Rab4a, Rab4b, Rab5b, Rab5c, Rab5if, Rab7, Rab8a, Rab8b, Rab9,
Rabep1, Rabep2, Rabepk, Rabgap1, Rabgap1l, Rabgef1, Rabggta, Rabggtb, Rabif, Rabl2, Rabl3, Rabl6, Rac1, Rac3, Racgap1, Rack1, Rad18, Rad21, Rad23a, Rad50, Rad51, Rad51b, Rad51d, Rad52, Rad54b,
Rad54l, Rad54l2, Rad9a, Rad9b, Radil, Rae1, Raf1, Rai1, Rai14, Rala, Ralbp1, Ralgapa1, Ralgapa2, Ralgapb, Ralgds, Ralgps2, Ramacl, Ran, Ranbp10, Ranbp17, Ranbp2, Ranbp6, Ranbp9, Rangrf, Rap1a,
Rap1b, Rap1gap, Rap2a, Rapgef3, Rapgef6, Raph1, Rara, Rars1, Rars2, Rasa2, Rasa3, Rasal2, Rasal3, Rassf10, Rassf3, Rassf4, Rassf5, Raver1, Raver2, Rb1cc1, Rbak, Rbbp4, Rbbp5, Rbbp6, Rbbp7,
Rbbp9, Rbck1, Rbfa, Rbl1, Rbl2, Rbm12, Rbm12b1, Rbm12b2, Rbm14, Rbm15, Rbm17, Rbm18, Rbm19, Rbm22, Rbm25, Rbm27, Rbm34, Rbm38, Rbm4, Rbm41, Rbm42, Rbm44, Rbm45, Rbm48, Rbm4b,
Rbm5, Rbm6, Rbm7, Rbpj, Rbpms, Rbpms2, Rbsn, Rc3h1, Rc3h2, Rcan1, Rcan3, Rcc1, Rcc2, Rccd1, Rce1, Rcl1, Rcn2, Rcn3, Rcor2, Rcor3, Rdh10, Rdh11, Rdh13, Rdh14, Rdh5,
Rdm1, Recql, Recql4, Recql5, Reep3, Rela, Relch, Rell1, Rell2, Relt, Renbp, Reps1, Rer1, Rere, Resf1, Retreg3, Retsat, Rev1, Rev3l, Rex1bd, Rexo1, Rexo2, Rexo5, Rfc1, Rfc2,
Rfc3, Rfc4, Rfc5, Rfesd, Rffl, Rfk, Rflnb, Rfng, Rft1, Rfwd3, Rfx2, Rfx3, Rfx5, Rfx7, Rfxank, Rfxap, Rgcc, Rgl1, Rgl2, Rgmb, Rgp1, Rgs16, Rgs3, Rgs4, Rgs9,
Rgs9bp, Rhbdd1, Rhbdd2, Rhbdf2, Rhebl1, Rhno1, Rhob, Rhod, Rhof, Rhoq, Rhot1, Rhot2, Rhou, Rhpn1, Ribc1, Ric1, Ric8a, Ric8b, Rictor, Rida, Rif1, Rimklb, Rims3, Ring1, Rinl,
Rint1, Riok2, Riox1, Ripk1, Ripk2, Ripk4, Ripply3, Rit1, Rita1, Rlf, Rlim, Rmc1, Rmdn1, Rmdn3, Rmi1, Rmnd5b, Rmp64, Rnase10, Rnaseh1, Rnaseh2a, Rnaseh2b, Rnaseh2c, Rnasek, Rnd1, Rnd2,
Rnd3, Rnf10, Rnf103, Rnf11, Rnf113a2, Rnf121, Rnf126, Rnf13, Rnf130, Rnf135, Rnf138, Rnf139, Rnf14, Rnf141, Rnf144b, Rnf145, Rnf146, Rnf149, Rnf166, Rnf168, Rnf169, Rnf17, Rnf187, Rnf19a, Rnf19b,
Rnf2, Rnf20, Rnf207, Rnf215, Rnf216, Rnf220, Rnf225, Rnf24, Rnf25, Rnf26, Rnf31, Rnf32, Rnf34, Rnf38, Rnf4, Rnf40, Rnf41, Rnf43, Rnf44, Rnf5, Rnf6, Rnf7, Rnf8, Rnft2, Rngtt,
Rnmt, Rnpep, Rnps1, Rock1, Rock2, Rogdi, Romo1, Ropn1l, Ror1, Ror2, Rp9, Rpa1, Rpa3, Rpain, Rpap1, Rpap2, Rpf1, Rpf2, Rpgr, Rpgrip1, Rpgrip1l, Rph3a, Rpl10, Rpl10a, Rpl10l,
Rpl11, Rpl12, Rpl13, Rpl13a, Rpl14, Rpl15, Rpl17, Rpl18, Rpl19, Rpl21, Rpl22, Rpl22l1, Rpl23, Rpl23a, Rpl24, Rpl26, Rpl27, Rpl27a, Rpl28, Rpl3, Rpl30, Rpl31, Rpl32, Rpl34, Rpl35,
Rpl36, Rpl36a, Rpl37, Rpl37a, Rpl38, Rpl4, Rpl41, Rpl5, Rpl6, Rpl7, Rpl7a, Rpl7l1, Rpl8, Rpl9, Rplp0, Rplp1, Rplp2, Rpn1, Rpp14, Rpp21, Rpp30, Rpp38, Rpp40, Rprd1b, Rps10,
Rps11, Rps12, Rps14, Rps15, Rps15a, Rps16, Rps17, Rps18, Rps19, Rps19bp1, Rps2, Rps20, Rps23, Rps23rg1, Rps24, Rps26, Rps27, Rps27l, Rps28, Rps29, Rps3, Rps3a1, Rps4x, Rps5, Rps6,
Rps6ka1, Rps6ka2, Rps6ka5, Rps6kb1, Rps6kb2, Rps7, Rps8, Rps9, Rpsa, Rpusd2, Rpusd3, Rpusd4, Rraga, Rragc, Rras2, Rrbp1, Rreb1, Rrm1, Rrm2, Rrm2b, Rrp1, Rrp15, Rrp1b, Rrp36, Rrp7a,
Rrs1, Rsad1, Rsbn1, Rsbn1l, Rsl24d1, Rspo1, Rspo4, Rsrc1, Rsrc2, Rsrp1, Rsu1, Rtca, Rtcb, Rtel1, Rtf1, Rtf2, Rtkn2, Rtn2, Rtn3, Rtn4, Rtp3, Rtraf, Rttn, Rubcn, Rubcnl,
Rufy1, Rufy2, Rufy3, Rundc1, Rundc3a, Rusc2, Ruvbl1, Ruvbl2, Rwdd2a, Rwdd2b, Rwdd3, Rwdd4a, Rxra, Rxrb, Rxylt1, Rybp, Ryk, Ryr1, Ryr2, S100a6, S100pbp, S1pr3, Saal1, Sack1d, Sack1g,
Sae1, Sall4, Samd1, Samd10, Samd15, Samd8, Samhd1, Samm50, Samtor, Sanbr, Sap30bp, Sap30l, Sapcd2, Sar1a, Sar1b, Saraf, Sarm1, Sarnp, Sart3, Sass6, Sat1, Sav1, Saxo6, Sbf1, Sbk2,
Sbno1, Sbno2, Sc5d, Scaf1, Scaf4, Scaf8, Scai, Scamp2, Scamp3, Scamp4, Scarb1, Scarb2, Sccpdh, Scfd1, Scfd2, Scg3, Scg5, Schip1, Sclt1, Scly, Scn1b, Scn5a, Scn8a, Scnm1, Scnn1g,
Scp2, Scpep1, Scrib, Scrn3, Scyl1, Scyl2, Sdad1, Sdc1, Sdc4, Sdcbp, Sdccag8, Sde2, Sdf2, Sdf4, Sdha, Sdhaf2, Sdhaf3, Sdhaf4, Sdhb, Sdhc, Sdhd, Sdk1, Sdr39u1, Sec11c, Sec13,
Sec14l2, Sec14l5, Sec16a, Sec22a, Sec22b, Sec22c, Sec23a, Sec23b, Sec23ip, Sec24a, Sec24b, Sec24c, Sec31a, Sec31b, Sec61a1, Sec61a2, Sec61g, Sec62, Sec63, Secisbp2, Secisbp2l, Seh1l, Sel1l, Selenof, Selenom,
Selenos, Sem1, Sema4b, Sema4c, Sema4d, Sema4f, Sema5a, Senp2, Senp5, Senp6, Sephs2, Septin10, Septin11, Septin9, Serac1, Serbp1, Serf2, Sergef, Serhl, Serinc5, Serpinb6a, Serpine2, Serping1, Serpini1, Sertad1,
Sertad2, Sertad3, Sesn2, Set, Setbp1, Setd1a, Setd1b, Setd2, Setd3, Setd5, Setd6, Setdb2, Setmar, Setx, Sf1, Sf3a2, Sf3a3, Sf3b1, Sf3b2, Sf3b3, Sf3b4, Sfi1, Sfmbt1, Sfn, Sfpq,
Sfr1, Sfrp1, Sfswap, Sft2d1, Sfxn1, Sfxn3, Sfxn4, Sfxn5, Sgcb, Sgcd, Sgf29, Sgip1, Sgk1, Sgk3, Sgms1, Sgo1, Sgo2, Sgpl1, Sgsh, Sgsm1, Sgsm2, Sgsm3, Sgta, Sh2b1, Sh2d3c,
Sh3bgrl2, Sh3bp1, Sh3bp2, Sh3bp4, Sh3bp5, Sh3gl3, Sh3glb1, Sh3glb2, Sh3rf3, Sharpin, Shb, Shc1, Shcbp1, Shcbp1l, Shf, Shisa2, Shisa4, Shisa5, Shisal1, Shkbp1, Shld1, Shld2, Shmt1, Shoc2, Shpk,
Shq1, Shroom1, Shroom3, Siah1b, Sigmar1, Sik1, Sik2, Sik3, Sil1, Simc1, Sin3a, Sin3b, Sinhcaf, Sipa1l1, Sipa1l3, Sir2l1, Siral2, Sirt1, Sirt3, Sirt4, Sirt6, Sirt7, Siva1, Six4, Six5,
Ska1, Ska2, Ska3, Skap1, Skap2, Ski, Skic3, Skic8, Skp1, Slain1, Slbp, Slc10a3, Slc12a6, Slc12a7, Slc12a8, Slc13a3, Slc13a5, Slc15a4, Slc16a1, Slc16a10, Slc16a13, Slc16a6, Slc17a5, Slc19a1, Slc1a2,
Slc1a4, Slc1a5, Slc20a1, Slc22a5, Slc25a1, Slc25a12, Slc25a15, Slc25a16, Slc25a17, Slc25a19, Slc25a20, Slc25a22, Slc25a23, Slc25a25, Slc25a27, Slc25a3, Slc25a30, Slc25a32, Slc25a33, Slc25a36, Slc25a38, Slc25a39, Slc25a4, Slc25a40, Slc25a42,
Slc25a43, Slc25a5, Slc25a51, Slc26a11, Slc26a6, Slc27a3, Slc29a1, Slc29a2, Slc2a13, Slc2a2, Slc2a3, Slc2a4, Slc2a5, Slc2a6, Slc2a8, Slc30a1, Slc30a5, Slc30a7, Slc30a9, Slc31a1, Slc31a2, Slc33a1, Slc33a2, Slc35a1, Slc35a2,
Slc35a3, Slc35a4, Slc35a5, Slc35b1, Slc35b2, Slc35c1, Slc35d1, Slc35e3, Slc35f2, Slc35f5, Slc35f6, Slc35h1, Slc36a1, Slc37a3, Slc38a10, Slc38a12, Slc38a2, Slc38a3, Slc38a4, Slc38a6, Slc38a7, Slc38a9, Slc39a11, Slc39a13, Slc39a14,
Slc39a3, Slc39a4, Slc39a6, Slc39a7, Slc39a9, Slc3a2, Slc41a1, Slc43a1, Slc44a2, Slc48a1, Slc49a4, Slc4a1ap, Slc4a3, Slc4a7, Slc4a8, Slc50a1, Slc51a, Slc5a3, Slc5a6, Slc60a2b, Slc61a1, Slc66a3, Slc67a1, Slc67a2, Slc68a1,
Slc6a8, Slc71a2, Slc72a1, Slc75a1, Slc7a1, Slc7a11, Slc7a5, Slc7a6os, Slc7a7, Slc8a2, Slc8b1, Slc9a1, Slc9a5, Slc9a8, Slco5a1, Slf1, Slf2, Slirp, Slit2, Slit3, Slk, Slmap, Slpi, Sltm, Slu7,
Slx1b, Slx4ip, Slx9, Smad1, Smad2, Smad3, Smad4, Smad5, Smad6, Smad7, Smap1, Smap2, Smarca5, Smarcal1, Smarcb1, Smarcc2, Smarcd1, Smarcd2, Smc1a, Smc2, Smc5, Smc6, Smchd1, Smcr8, Smdt1,
Smg1, Smg5, Smg6, Smg7, Smg8, Smg9, Smim1, Smim10l2a, Smim11, Smim12, Smim13, Smim14, Smim26, Smim5, Smim7, Smim8, Smn1, Smndc1, Smpd2, Sms, Smtn, Smtnl2, Smurf1, Smurf2, Smyd3,
Smyd4, Smyd5, Snai1, Snai2, Snap23, Snap29, Snap47, Snapc1, Snapc2, Snapc3, Snapc4, Snapin, Sned1, Snf8, Snhg16, Snip1, Snrk, Snrnp35, Snrnp48, Snrnp70, Snrpa, Snrpa1, Snrpb, Snrpb2, Snrpc,
Snrpd1, Snrpd3, Snrpe, Snrpf, Snrpg, Sntb2, Snu13, Snupn, Snw1, Snx1, Snx10, Snx11, Snx14, Snx15, Snx17, Snx18, Snx19, Snx2, Snx27, Snx29, Snx3, Snx30, Snx5, Snx6, Snx8,
Soat1, Socs1, Socs3, Socs4, Socs6, Socs7, Sod1, Sod2, Sohlh2, Son, Sord, Sos1, Sos2, Sowahc, Sox11, Sox21, Sox4, Sp4, Spag1, Spag4, Spag7, Spata1, Spata13, Spata17, Spata2,
Spata31d1d, Spata33, Spata6l, Spats2, Spc24, Spc25, Spcs3, Spdef, Spdl1, Spdya, Spdye4b, Specc1l, Spef1l, Speg, Spg21, Spg7, Sphk2, Spic, Spice1, Spin1, Spindoc, Spink10, Spint1, Spint2, Spmap2l,
Spns2, Spock2, Spop, Spopl, Sppl2a, Sppl2b, Sppl3, Spr, Spred2, Spring1, Sprtn, Spry1, Spry4, Spryd4, Sptan1, Sptbn1, Sptbn4, Sptlc1, Sptlc2, Sptssa, Spty2d1, Sqstm1, Sra1, Srcap, Srcin1,
Srd5a1, Srebf1, Srebf2, Srf, Srfbp1, Srgap2, Sri, Srl, Srp14, Srp68, Srp72, Srp9, Srpk1, Srprb, Srr, Srrd, Srrm1, Srrm2, Srrt, Srsf1, Srsf10, Srsf11, Srsf2, Srsf3, Srsf4,
Srsf5, Srsf6, Srsf7, Ss18, Ss18l2, Ssb, Ssbp1, Ssbp3, Ssc4d, Ssh1, Ssmem1, Ssna1, Ssr1, Ssr2, Ssr3, Ssr4, Ssrp1, Ssu72, St14, St3gal2, St3gal3, St3gal5, St6gal2, St6galnac2, St6galnac3,
St6galnac6, St7l, St8sia5, Stag1, Stag2, Stag3, Stam, Stap2, Stard3, Stard3nl, Stard4, Stard5, Stard6, Stat3, Stat5a, Stat6, Stau2, Stc2, Steap1, Steap3, Stil, Stim1, Stim2, Stimate, Stip1,
Stk11, Stk11ip, Stk16, Stk17b, Stk24, Stk25, Stk3, Stk35, Stk36, Stk38, Stk40, Stmn1, Stmn2, Stn1, Stom, Ston1, Ston2, Stox1, Stox2, Strada, Stradb, Strap, Strbp, Strip1, Strn3,
Strn4, Stx12, Stx16, Stx17, Stx18, Stx1a, Stx5a, Stx6, Stx7, Stx8, Stxbp1, Stxbp3, Stxbp4, Styx, Styxl1, Sub1, Sucla2, Suclg1, Suclg2, Suco, Sugct, Sugp1, Sugt1, Sulf2, Sumf1,
Sumf2, Supt20, Supt3, Supt5, Supt6, Supt7l, Supv3l1, Susd5, Susd6, Suv39h1, Suz12, Svbp, Svil, Svop, Swap70, Swi5, Swt1, Syce1, Syde2, Syf2, Sympk, Syn1, Syn3, Syna, Syndig1,
Syne4, Syngr1, Syngr4, Synj1, Synj2bp, Synpo, Synrg, Sypl1, Sys1, Syt12, Syt7, Syvn1, Szrd1, Szt2, Tab1, Tacc1, Tacc3, Taco1, Tada3, Taf10, Taf11, Taf12, Taf15, Taf1b, Taf1c,
Taf1d, Taf4, Taf5, Taf5l, Taf6l, Taf7, Tagln2, Taldo1, Tanc1, Tango2, Tango6, Tank, Taok1, Taok2, Taok3, Tapbp, Tapt1, Tarbp1, Tarbp2, Tardbp, Tars1, Tars2, Tars3, Tas1r1, Tasor,
Tasp1, Tatdn1, Tatdn3, Tax1bp1, Tax1bp3, Taz, Tbata, Tbc1d1, Tbc1d10a, Tbc1d10b, Tbc1d10c, Tbc1d12, Tbc1d13, Tbc1d14, Tbc1d15, Tbc1d16, Tbc1d17, Tbc1d19, Tbc1d20, Tbc1d22a, Tbc1d22b, Tbc1d23, Tbc1d24, Tbc1d31, Tbc1d32,
Tbc1d5, Tbc1d7, Tbc1d9, Tbcb, Tbcd, Tbce, Tbcel, Tbck, Tbk1, Tbl1xr1, Tbl2, Tbp, Tbpl1, Tbrg4, Tbx2, Tbx3, Tbxa2r, Tc2n, Tcea1, Tcea2, Tcea3, Tceal8, Tceal9, Tceanc, Tcerg1,
Tcf15, Tcf24, Tcf25, Tcf3, Tcf4, Tcf7l2, Tchp, Tcn2, Tcp1, Tcp11l2, Tctn1, Tctn3, Tdg, Tdh, Tdp1, Tdp2, Tdrd1, Tdrd3, Tdrd7, Tead2, Tead3, Tec, Tecpr1, Tecpr2, Tecr,
Tef, Tefm, Telo2, Tenm3, Tenm4, Tent2, Tent4a, Tent4b, Tep1, Tepsin, Terf1, Terf2ip, Tert, Tesc, Tesk1, Tesk2, Tesmin, Tet2, Tet3, Tex14, Tex15, Tex19.1, Tex22, Tex264, Tex9,
Tfb1m, Tfb2m, Tfcp2, Tfcp2l1, Tfdp1, Tfdp2, Tfe3, Tfpt, Tfrc, Tgds, Tgfbrap1, Tgif1, Tgif2, Tgoln1, Tgs1, Thada, Thap12, Thap2, Thap3, Thap4, Thap7, Them4, Thoc1, Thoc2, Thoc2l,
Thoc3, Thoc6, Thrap3, Thrsp, Thsd4, Thumpd1, Thumpd2, Thy1, Thyn1, Tia1, Tial1, Ticam1, Ticrr, Tifa, Tigd2, Tigd3, Tigd5, Timcc, Timeless, Timm10, Timm10b, Timm13, Timm21, Timm22, Timm23,
Timm29, Timm44, Timm50, Timm8b, Timm9, Timmdc1, Timp1, Timp3, Tinf2, Tiparp, Tipin, Tiprl, Tjap1, Tjp1, Tk1, Tk2, Tkt, Tlcd1, Tlcd2, Tlcd3a, Tlcd5, Tle1, Tle4, Tlk1, Tln1,
Tlnrd1, Tlr3, Tm2d3, Tm7sf3, Tm9sf4, Tmbim4, Tmc4, Tmcc1, Tmco1, Tmed10, Tmed2, Tmed7, Tmed8, Tmed9, Tmeff1, Tmem101, Tmem102, Tmem106b, Tmem106c, Tmem107, Tmem108, Tmem11, Tmem115, Tmem116, Tmem120a,
Tmem120b, Tmem123, Tmem125, Tmem126b, Tmem127, Tmem129, Tmem131, Tmem131l, Tmem139, Tmem143, Tmem145, Tmem147, Tmem14c, Tmem161a, Tmem161b, Tmem165, Tmem167, Tmem168, Tmem169, Tmem170, Tmem175, Tmem177, Tmem179b, Tmem18, Tmem183a,
Tmem184b, Tmem184c, Tmem186, Tmem19, Tmem191, Tmem192, Tmem196, Tmem198b, Tmem203, Tmem205, Tmem208, Tmem209, Tmem214, Tmem217, Tmem217b, Tmem218, Tmem219, Tmem222, Tmem223, Tmem231, Tmem234, Tmem235, Tmem242, Tmem243, Tmem248,
Tmem25, Tmem256, Tmem258, Tmem265, Tmem266, Tmem267, Tmem268, Tmem270, Tmem33, Tmem35b, Tmem37, Tmem38a, Tmem38b, Tmem39a, Tmem39b, Tmem40, Tmem43, Tmem44, Tmem60, Tmem63b, Tmem64, Tmem67, Tmem68, Tmem70, Tmem79,
Tmem87a, Tmem87b, Tmem8b, Tmem9, Tmem94, Tmem9b, Tmf1, Tmie, Tmod3, Tmpo, Tmppe, Tmsb10, Tmsb15a, Tmsb4x, Tmt1a, Tmtc3, Tmub1, Tmub2, Tmx1, Tmx2, Tmx3, Tmx4, Tnfaip1, Tnfaip3, Tnfaip8,
Tnfaip8l1, Tnfaip8l2, Tnfrsf10b, Tnfrsf12a, Tnfrsf1b, Tnfrsf21, Tnfrsf22, Tnip1, Tnk2, Tnks, Tnks2, Tnpo1, Tnpo2, Tnpo3, Tnrc6a, Tnrc6b, Tnrc6c, Tns1, Tob1, Tob2, Toe1, Togaram1, Tom1, Tom1l1, Tom1l2,
Tomm20, Tomm22, Tomm40, Tomm5, Tomm7, Tomm70a, Top1, Top2a, Top3a, Top6bl, Topbp1, Topors, Tor1a, Tor1aip2, Tor1b, Tor2a, Tox2, Tox4, Tpcn1, Tpd52, Tpd52l1, Tpd52l2, Tpgs2, Tph2, Tpm1,
Tpm2, Tpm4, Tpmt, Tpp1, Tppp, Tppp3, Tpr, Tprn, Tpst1, Tpt1, Tpx2, Tra2a, Tra2b, Trabd, Traf3, Traf6, Traf7, Traip, Trak2, Tram2, Trap1a, Trappc1, Trappc10, Trappc11, Trappc12,
Trappc13, Trappc14, Trappc2, Trappc2b, Trappc2l, Trappc3, Trappc5, Trappc6a, Trarg1, Trav18, Trdmt1, Trdv1, Trex1, Trib1, Trib2, Trib3, Trim11, Trim13, Trim17, Trim2, Trim23, Trim24, Trim25, Trim26, Trim27,
Trim3, Trim32, Trim34a, Trim34b, Trim35, Trim36, Trim37, Trim45, Trim46, Trim52, Trim56, Trim59, Trim6, Trio, Triobp, Trip11, Trip12, Trip13, Trip4, Trip6, Trir, Trit1, Trmt1, Trmt10b, Trmt10c,
Trmt11, Trmt13, Trmt1l, Trmt44, Trmt5, Trmt6, Trmt61a, Trmu, Trnau1ap, Trnt1, Trp53, Trp53inp1, Trp53inp2, Trp53rkb, Trpc1, Trpc4ap, Trpm7, Trpm8, Trpv2, Trrap, Tsc2, Tsc22d1, Tsc22d2, Tsc22d4, Tsen2,
Tsfm, Tsg101, Tsn, Tsnax, Tsnaxip1, Tspan14, Tspan15, Tspan3, Tspan33, Tspan4, Tspan5, Tspoap1, Tspyl1, Tsr1, Tsr2, Tsr3, Tssc4, Tssk6, Tst, Ttc1, Ttc14, Ttc19, Ttc21a, Ttc27, Ttc28,
Ttc29, Ttc32, Ttc33, Ttc38, Ttc39a, Ttc39d, Ttc4, Ttc41, Ttc5, Ttc7, Ttc8, Ttc9c, Ttf2, Tti1, Tti2, Ttk, Ttl, Ttll10, Ttll12, Ttll13, Ttn, Ttpal, Tuba1a, Tuba1b, Tuba4a,
Tubb2a, Tubb2b, Tubb4b, Tubb5, Tubb6, Tubd1, Tube1, Tubg1, Tubgcp2, Tubgcp3, Tubgcp4, Tubgcp5, Tubgcp6, Tufm, Tuft1, Tulp2, Tulp3, Tusc2, Tusc3, Tut1, Tut7, Tvp23a, Twf2, Twnk, Twsg1,
Txlna, Txlng, Txn1, Txn2, Txndc11, Txndc12, Txndc15, Txndc16, Txndc17, Txndc5, Txndc9, Txnip, Txnl1, Txnl4b, Txnrd1, Txnrd2, Tyw1, Tyw2, Tyw3, Tyw5, U2af1, U2af1l4, Uaca, Uap1l1, Uba2,
Uba3, Uba5, Uba52, Ubac2, Ubald2, Ubap1, Ubap2, Ubap2l, Ubash3a, Ubb, Ube2a, Ube2c, Ube2d1, Ube2d2a, Ube2e1, Ube2e3, Ube2f, Ube2g1, Ube2g2, Ube2h, Ube2i, Ube2j2, Ube2k, Ube2l3, Ube2m,
Ube2o, Ube2q2, Ube2v2, Ube2w, Ube3a, Ube3c, Ube3d, Ube4a, Ubfd1, Ubiad1, Ubl3, Ubl4a, Ubl5, Ubl7, Ublcp1, Ubox5, Ubqln1, Ubqln2, Ubqln4, Ubr1, Ubr2, Ubr3, Ubr4, Ubr5, Ubtd1,
Ubxn10, Ubxn11, Ubxn2b, Ubxn6, Ubxn7, Uchl1, Uck1, Uck2, Ufd1, Ufl1, Ufsp1, Ufsp2, Ugcg, Ugdh, Uggt1, Ugt1a9, Uhmk1, Uhrf1, Uhrf2, Uimc1, Ulbp1, Ulk1, Umad1, Umps, Unc119,
Unc119b, Unc13a, Unc13b, Unc13d, Unc45a, Unc50, Unc5b, Unkl, Upf2, Upf3b, Upk3bl, Upp1, Uqcc1, Uqcc2, Uqcc3, Uqcc4, Uqcc6, Uqcr10, Uqcr11, Uqcrb, Uqcrc1, Uqcrc2, Uqcrfs1, Uqcrh, Uqcrq,
Urb1, Urb2, Urgcp, Uri1, Urm1, Urod, Uros, Use1, Usf2, Usf3, Uso1, Usp10, Usp11, Usp2, Usp20, Usp21, Usp22, Usp24, Usp28, Usp30, Usp31, Usp33, Usp34, Usp35, Usp36,
Usp37, Usp38, Usp39, Usp4, Usp40, Usp42, Usp43, Usp45, Usp5, Usp53, Ust, Utf1, Utp11, Utp14a, Utp14b, Utp15, Utp20, Utp25, Utp3, Utp4, Utp6, Uvrag, Vac14, Vamp2, Vamp3,
Vamp4, Vamp8, Vangl1, Vangl2, Vapa, Vapb, Vars2, Vasn, Vasp, Vat1, Vat1l, Vav2, Vbp1, Vcf2, Vcl, Vcpip1, Vegfa, Vezt, Vgll4, Vhl, Vipas39, Virma, Vkorc1l1, Vma12, Vma22,
Vmac, Vmn1r210, Vmn1r39, Vmn1r4, Vmp1, Vps11, Vps13a, Vps13d, Vps16, Vps18, Vps25, Vps26a, Vps26b, Vps26c, Vps28, Vps29, Vps33a, Vps35, Vps35l, Vps36, Vps37b, Vps37c, Vps37d, Vps41, Vps45,
Vps4a, Vps4b, Vps51, Vps52, Vps53, Vps72, Vps9d1, Vrk2, Vrk3, Vsig2, Vsir, Vta1, Vti1a, Vwf, Wapl, Wars1, Wars2, Wasf1, Wasf2, Washc1, Washc2, Washc3, Washc4, Washc5, Wasl,
Wbp1, Wbp11, Wbp1l, Wbp2, Wbp2nl, Wdfy1, Wdfy3, Wdhd1, Wdr1, Wdr11, Wdr18, Wdr24, Wdr25, Wdr3, Wdr31, Wdr33, Wdr35, Wdr37, Wdr38, Wdr41, Wdr46, Wdr55, Wdr6, Wdr7, Wdr70,
Wdr73, Wdr74, Wdr75, Wdr76, Wdr77, Wdr81, Wdr82, Wdr86, Wdr89, Wdr90, Wdr91, Wdr93, Wdsub1, Wdtc1, Wfdc3, Whamm, Whr1, Whrn, Wipf1, Wipf2, Wipi1, Wipi2, Wiz, Wnk1, Wnk4,
Wnt9a, Wrap53, Wrap73, Wrn, Wrnip1, Wsb1, Wsb2, Wtap, Wtip, Wwc2, Wwox, Wwp1, Wwp2, Wwtr1, Xaf1, Xiap, Xkr5, Xkr8, Xpa, Xpc, Xpnpep1, Xpo1, Xpo6, Xpot, Xrcc1,
Xrcc2, Xrcc3, Xrcc4, Xrcc5, Xrcc6, Xrn1, Xrn2, Xtbd1, Xylt2, Yae1d1, Yars1, Yars2, Ybx1, Ybx2, Ybx3, Ydjc, Yeats2, Yeats4, Yes1, Yipf1, Yipf2, Yipf3, Yipf4, Yipf5, Yipf6,
Yjefn3, Yju2, Ykt6, Yme1l1, Ypel1, Yrdc, Ythdf2, Ythdf3, Ywhab, Ywhae, Ywhah, Ywhaq, Zap70, Zbed6, Zbp1, Zbtb1, Zbtb11, Zbtb17, Zbtb18, Zbtb22, Zbtb24, Zbtb25, Zbtb26, Zbtb3, Zbtb35,
Zbtb37, Zbtb38, Zbtb39, Zbtb40, Zbtb41, Zbtb43, Zbtb45, Zbtb48, Zbtb49, Zbtb5, Zbtb6, Zbtb8a, Zbtb8b, Zbtb8os, Zbtb9, Zc2hc1a, Zc3h10, Zc3h11a, Zc3h12a, Zc3h12c, Zc3h18, Zc3h3, Zc3h4, Zc3h6, Zc3h8,
Zc3hav1l, Zc3hc1, Zcchc10, Zcchc14, Zcchc24, Zcchc8, Zcchc9, Zcrb1, Zdhhc12, Zdhhc13, Zdhhc14, Zdhhc16, Zdhhc17, Zdhhc18, Zdhhc2, Zdhhc3, Zdhhc5, Zdhhc6, Zdhhc9, Zeb1, Zer1, Zfand1, Zfand2a, Zfand4, Zfand5,
Zfand6, Zfas1, Zfat, Zfc3h1, Zfp1, Zfp1006, Zfp1008, Zfp106, Zfp109, Zfp11, Zfp110, Zfp111, Zfp112, Zfp114, Zfp119a, Zfp120, Zfp13, Zfp141, Zfp148, Zfp157, Zfp169, Zfp174, Zfp180, Zfp182, Zfp184,
Zfp185, Zfp189, Zfp2, Zfp202, Zfp213, Zfp217, Zfp229, Zfp235, Zfp236, Zfp239, Zfp251, Zfp26, Zfp260, Zfp267, Zfp27, Zfp273, Zfp275, Zfp276, Zfp277, Zfp28, Zfp280d, Zfp281, Zfp282, Zfp286, Zfp287,
Zfp292, Zfp30, Zfp316, Zfp318, Zfp322a, Zfp324, Zfp326, Zfp329, Zfp334, Zfp341, Zfp345, Zfp346, Zfp35, Zfp354b, Zfp354c, Zfp358, Zfp36, Zfp367, Zfp369, Zfp36l1, Zfp36l2, Zfp37, Zfp382, Zfp384, Zfp385a,
Zfp386, Zfp39, Zfp397, Zfp398, Zfp408, Zfp414, Zfp420, Zfp429, Zfp438, Zfp455, Zfp457, Zfp458, Zfp467, Zfp472, Zfp473, Zfp493, Zfp51, Zfp511, Zfp512, Zfp513, Zfp516, Zfp518a, Zfp518b, Zfp524, Zfp526,
Zfp532, Zfp553, Zfp558, Zfp563, Zfp566, Zfp568, Zfp57, Zfp574, Zfp575, Zfp580, Zfp583, Zfp592, Zfp593, Zfp595, Zfp597, Zfp598, Zfp599, Zfp607b, Zfp612, Zfp617, Zfp619, Zfp622, Zfp623, Zfp628, Zfp637,
Zfp638, Zfp639, Zfp644, Zfp646, Zfp65, Zfp655, Zfp661, Zfp664, Zfp667, Zfp668, Zfp672, Zfp68, Zfp687, Zfp688, Zfp689, Zfp69, Zfp692, Zfp696, Zfp7, Zfp703, Zfp704, Zfp706, Zfp708, Zfp710, Zfp729a,
Zfp738, Zfp74, Zfp740, Zfp747, Zfp747l1, Zfp760, Zfp763, Zfp764, Zfp768, Zfp770, Zfp777, Zfp784, Zfp786, Zfp788, Zfp790, Zfp791, Zfp808, Zfp81, Zfp811, Zfp819, Zfp82, Zfp820, Zfp825, Zfp830, Zfp84,
Zfp846, Zfp85, Zfp850, Zfp865, Zfp866, Zfp868, Zfp87, Zfp871, Zfp882, Zfp91, Zfp93, Zfp933, Zfp935, Zfp938, Zfp940, Zfp945, Zfp946, Zfp948, Zfp949, Zfp950, Zfp956, Zfp959, Zfp960, Zfp961, Zfp975,
Zfp976, Zfp977, Zfp982, Zfp988, Zfp989, Zfp995, Zfp998, Zfpm1, Zfr, Zfr2, Zfyve1, Zfyve16, Zfyve19, Zfyve21, Zfyve26, Zfyve27, Zfyve28, Zfyve9, Zgpat, Zgrf1, Zhx3, Zic3, Zkscan1, Zkscan17, Zkscan2,
Zkscan3, Zkscan5, Zkscan6, Zkscan8, Zmat4, Zmat5, Zmiz2, Zmpste24, Zmym1, Zmym4, Zmym6, Zmynd12, Zmynd15, Zmynd8, Znfx1, Zng1, Znhit1, Znhit2, Znhit3, Znhit6, Znrd2, Znrf1, Znrf2, Znrf3, Zpbp2,
Zranb1, Zranb3, Zscan12, Zscan20, Zscan22, Zscan25, Zscan26, Zscan29, Zswim1, Zswim3, Zswim4, Zswim5, Zswim6, Zswim7, Zswim8, Zswim9, Zw10, Zwilch, Zwint, Zxdc, Zyg11b
